# developmental and epileptic encephalopathy 33

Organism: Rattus norvegicus
Source: Rat Genome Database disease ontology annotations
Evidence codes: ISO sequence orthology

A developmental and epileptic encephalopathy characterized by onset in the first months of life of seizures and severe global developmental delay with impaired intellectual development and poor or absent speech that has material basis in heterozygous mutation in the EEF1A2 gene on chromosome 20q13.

Genes annotated directly (2):
- Eef1a2 (eukaryotic translation elongation factor 1 alpha 2): ISO from OMIM; ISO from ClinVar PMID:16199547
- Islr2 (immunoglobulin superfamily containing leucine-rich repeat 2): ISO from ClinVar PMID:25741868

Identifier: DOID:0080463
Synonyms: DEE33; early infantile epileptic encephalopathy 33; EIEE33
Parent terms: is a early infantile epileptic encephalopathy; is a autosomal dominant disease; is a developmental and epileptic encephalopathy
